# negative regulation of G protein-coupled receptor signaling pathway

Organism: Homo sapiens
Source: Harmonizome dataset GO Biological Process Annotations 2023
Set type: biological process
Association: gene-biological process associations from curated gene annotations
Measurement: association by literature curation

Any process that stops, prevents, or reduces the frequency, rate or extent of G-protein coupled receptor protein signaling pathway activity. (Gene Ontology, GO_0045744)

Genes (23):
ADA, APLP1, BECN2, BICD1, CCL5, CRY1, CXCL8, GPRASP1, GRK2, GRK3, KLK14, LRPAP1, LY6G6E, MET, MGRN1, MRAP2, PLEK, RGS14, RGS2, RPGRIP1L, SNCA, STMN1, YWHAB

Link: http://amigo.geneontology.org/amigo/term/GO_0045744
